# TCF7L2 (transcription factor 7 like 2)

Organism: Homo sapiens
Source: ChEA3 tissue library, cervix
Content: genes co-expressed with the factor in samples of this tissue

Co-expressed genes (300):
SPDYE5, RP5-1063M23.3, LAT, DIS3L2, RP11-384K6.6, RP1-228P16.7, HLA-L, ZC3H12B, CCDC148, INCA1, SETMAR, SHISAL2A, RP11-726G1.1, CHST6, RP1-283E3.4, PHF24, ADIPOQ, PDPK2P, RHEX, CROCC2, GTF2IP7, DNAJB13, PPP2R2D, MAGI2, MBL1P,
TF, DNAAF4, CCDC150P1, BPIFB9P, INSL6, ACTG1P3, CICP16, ZNF19, MLYCD, SPDYE1, LBX2, RP11-108M9.5, MUC12, BEND3P3, TIRAP, XKR5, SPDYE6, RP11-106M3.2, RP3-454G6.2, RP11-69H7.2, BEAN1, RPL23AP53, NR2E3, NBPF1, CGNL1,
FAM231D, GJA9, SPDYE15, TEN1-CDK3, MISFA, LRRC37BP1, TAC4, RP11-572F4.1, NUTM2B, ULK4P1, NAA60, ATF7, ALX3, RP4-803A2.2, RP11-686G8.1, FLRT1, BLID, MRAP, ZP3RP, RP11-345P4.6, IGSF5, C20orf204, GS1-114I9.3, DNM1P51, FAM238B,
KRTAP5-11, KRT18P57, SSUH2, POLR1HASP, SLC7A4, UBE2L2, TUBA3D, RCL1, SLC71A3P, CYP4A11, SLC25A18, MYO1H, H2BP2, SVIL2P, RP11-894J14.5, PDXDC1, U47924.6, ALG1L2, PKD1L3, STRIP1, RP11-574K11.31, FAM86HP, RP11-795F19.5, OR8T1P, RHOBTB2,
GHRL, NDP, ESRRAP2, RP11-495P10.10, RFX4, PCBP2, GUSBP2, RAB40AL, KIF28P, SSPOP, SEPTIN7P6, RP11-6B6.3, SAA2, HNRNPA1P76, RP11-467J12.4, SKOR1, CIDEC, MRPS6P2, RP11-434D12.1, LIAT1, SCG3, AP000304.12, AP000925.2, RRN3P2, RP11-1305N21.3,
HOXA6, RP11-123K3.4, PDPR, RP11-15B24.5, RP11-458D21.5, SUGT1P3, RP11-23J18.1, ENPP7P8, ATE1OSP, AC025263.3, ENPP7P1, HEATR4, OR7E13P, XXBAC-BPG32J3.20, SERHL2, ZBTB46, CTC-250P20.2, KRTAP5-2, RP11-15H20.8, SDHAP1, RP11-763B22.3, CSPG4P13, TRGV4, ST3GAL1P1, ANTXRL,
RP11-454P7.3, C1QTNF9, EIF4ENIF1, DRC11L, RPS21P4, RP4-614O4.11, ABCB1, SMPDL3B, RP11-55J15.2, RAB3A, ULK4P2, EEF1DP2, CSPG4P11, PCBP2P1, SPNS1, PRR13P1, C14orf93, TTC36, ZBTB32, RP11-402G3.5, FAM25G, ADRB3, AC027682.1, RP11-848G14.2, RP11-401E9.3,
LRCOL1, HSD3BP5, CD101, CHST4, SLC35F4, FMO2, SIGLEC16, ASRGL1, RP11-274B21.2, ADAM20, RAB40A, TAS2R12P, GOLGA2P11, TM4SF18, RP11-353N4.5, SIGLEC22P, GDF7, SMIM10L2B, RP11-1223D19.1, KCNK4, CALCB, ENO4, SRD5A2, SMIM35, HMBOX1,
PCBP3, PLAC9, PDZK1P1, RPTN, TPTE2P5, ENPP7P4, HMGN2P38, RP11-119D9.4, RP11-98L12.2, KCNIP2, GRM5, TAF1, CAPN3, AGAP13P, ADAM20P1, RP11-481L19.2, PLEKHM3, PIK3R6, RPS3AP34, ST13P10, PFN1P4, RP11-343C2.7, AC097374.2, NKAPP1, RPSAP41,
XX-CR54.1, TSPEAR, CDRT15, CRHBP, RNY4P13, RPL23AP34, OFD1P6Y, RPL13P6, FAM135B, FUT4, KRT8P47, NUP210P3, PLGLB2, RP11-697N18.3, AC130709.1, HMGN2P35, NKX6-2, SUGT1, PFN1P3, RP11-690I21.3, FXYD2, VPS11, CSNK1A1P1, BP-2171C21.2, RP3-465N24.5,
KDM8, CC2D2B, RP11-504P24.3, RP11-403I13.9, RP11-322N21.2, RP11-392E22.9, MS4A15, PFN1P6, AC016582.2, AAMDC, FBXL13, CSPG4P10, RP3-391O22.3, RP4-631H13.6, RP11-166N6.3, PFN1P10, CHRM1, AC007228.8, AC093642.5, RP11-551L14.8, RP11-231C14.6, CFAP99, RP11-403I13.4, PFN1P8, AC131097.4,
RP1-302G2.5, SULT1A3, TMC3, SNX18P26, HMGB1P35, RP1-131F15.2, GOLGA8M, RP11-586K12.13, FGF14, AC007875.2, WFIKKN2, PRSS51, PNOC, RP11-301M17.1, LMO7DN, RP11-81A22.5, ACSM5, AC213203.1, INHCAP, RP11-23J9.7, RP11-508N22.9, RP11-84A14.6, RP11-885B4.2, PRDM11, AC005779.2
